Disease: lung cancer (part 2 of 3)
Species: Homo sapiens
Database: Rat Genome Database disease ontology annotations
Description: A respiratory system cancer that is located in the lung.
Identifier: DOID:1324
Synonyms: cancer of lung; cancer of the lung; lung cancers; MAP3K8-RELATED CONDITION; PPP2R1B-RELATED CONDITION; pulmonary cancer
Parent terms: is a respiratory system cancer; is a Lung Neoplasms
Child terms with annotated genes: bronchus cancer (2348); lung carcinoma (2358); pulmonary blastoma (5); adenosquamous lung carcinoma (1); pulmonary neuroendocrine tumor (2); lung metastasis (33)
Further genes annotated only to more specific terms: 1110
Evidence codes: HEP high-throughput expression pattern; IAGP association of genotype and phenotype; IDA direct assay; IEP expression pattern; IGI genetic interaction; IMP mutant phenotype; ISO sequence orthology; ISS sequence or structural similarity

Genes annotated directly, continued:
- ROBO1: IAGP from ClinVar; ISS from MouseDO
- RPGRIP1L: IAGP from ClinVar PMID:18414213
- RPL26: IAGP from ClinVar PMID:25741868
- RTEL1: ameliorates, IAGP PMID:27765928 | susceptibility, IAGP PMID:27765928
- RUBCN: IAGP from ClinVar PMID:25741868
- RUNX1: IAGP from ClinVar PMID:25741868
- RYR2: IAGP from ClinVar; IAGP from ClinVar PMID:24033266
- SACS: IAGP from ClinVar PMID:19779133
- SAMD11: IAGP from ClinVar PMID:25741868
- SCARB1: IAGP from ClinVar; IAGP from ClinVar PMID:25741868
- SCN1A: IAGP from ClinVar PMID:14738421
- SCN4A: IAGP from ClinVar PMID:25741868
- SEC24D: IAGP from ClinVar; IAGP from ClinVar PMID:25741868
- SEPTIN9: IAGP from ClinVar PMID:25741868
- SERAC1: IAGP from ClinVar; IAGP from ClinVar PMID:25741868
- SERPINA1: IAGP from ClinVar PMID:24033266
- SERPINH1: IAGP from ClinVar PMID:25741868
- SERPINI1 (serpin family I member 1): IAGP from ClinVar PMID:25741868
- SETDB1: IAGP from ClinVar | severity, IMP PMID:23770855
- SFTPB: IAGP from ClinVar; IEP PMID:24248694 | disease progression, IEP PMID:28743125
- SHOX2: IDA PMID:25331797
- SLC17A5: IAGP from ClinVar; IAGP from ClinVar PMID:25741868
- SLC19A1: IAGP from ClinVar; IAGP from ClinVar PMID:15457444
- SLC19A2: IAGP from ClinVar; IAGP from ClinVar PMID:10391221
- SLC25A22: IAGP from ClinVar; IAGP from ClinVar PMID:25741868
- SLC25A46: IAGP from ClinVar; IAGP from ClinVar PMID:25741868
- SLC26A3: IAGP from ClinVar PMID:28492532
- SLC35A2: IAGP from ClinVar PMID:25741868
- SLC39A13: IAGP from ClinVar PMID:28492532
- SLC67A1: IAGP from ClinVar; IAGP from OMIM
- SLCO1B3: IEP PMID:25625007
- SMAD3: IAGP from ClinVar PMID:21515830
- SMAD4: IAGP from ClinVar; IAGP from ClinVar PMID:21515830
- SMAD9: IAGP from ClinVar PMID:21515830
- SNX10: IAGP from ClinVar PMID:25741868
- SOD2 (superoxide dismutase 2): IDA PMID:15213518
- SOS1 (SOS Ras/Rac guanine nucleotide exchange factor 1): IAGP from ClinVar; IAGP from ClinVar PMID:10675333; IAGP from ClinVar PMID:25741868
- SOX30: IDA PMID:25435374 | exacerbates, IMP PMID:25435374
- SOX9: IAGP from ClinVar; IEP PMID:31221478 | disease progression, IGI PMID:31221478
- SP110: IAGP from ClinVar PMID:25741868
- SPAG1: IAGP from ClinVar; IAGP from ClinVar PMID:25741868
- SPARC: IAGP from ClinVar PMID:25741868
- SPG7 (SPG7 matrix AAA peptidase subunit, paraplegin): IAGP from ClinVar; IAGP from ClinVar PMID:16534102
- SPTAN1: IAGP from ClinVar; IAGP from ClinVar PMID:25741868; IAGP from ClinVar PMID:28492532
- SPTBN2: IAGP from ClinVar; IAGP from ClinVar PMID:25741868
- SRSF6: IEP PMID:23132731
- STAC3: IAGP from ClinVar; IAGP from ClinVar PMID:25741868
- STAP1: IAGP from ClinVar; IAGP from ClinVar PMID:25741868
- STAT1: IAGP from ClinVar; IAGP from ClinVar PMID:25741868
- STAT3: IAGP from ClinVar; IAGP from ClinVar PMID:28492532
- STIM1: IAGP from ClinVar | ameliorates, IMP PMID:27863410
- STRA6: IAGP from ClinVar PMID:28492532
- SULT1A1: IAGP from ClinVar; IAGP PMID:14688021
- SUN2: IAGP from ClinVar PMID:25741868
- SYT2: IAGP from ClinVar PMID:25741868
- SZT2: IAGP from ClinVar; IAGP from ClinVar PMID:25741868
- TAF1: IAGP from ClinVar; IAGP from ClinVar PMID:25741868
- TAF15: IAGP from ClinVar PMID:25741868
- TALDO1 (transaldolase 1): IAGP from ClinVar PMID:25741868
- TBC1D24 (TBC1 domain family member 24): IAGP from ClinVar; IAGP from ClinVar PMID:16199547
- TBC1D8B: IAGP from ClinVar PMID:25741868
- TBK1: IAGP from ClinVar PMID:25741868
- TBX6: IAGP from ClinVar PMID:28492532
- TBXAS1: IAGP from ClinVar; IAGP from ClinVar PMID:25741868
- TCTN1: IAGP from ClinVar PMID:25741868
- TECPR2: IAGP from ClinVar PMID:25741868
- TERT: IAGP from ClinVar; IEP PMID:10969652
- TFG: IAGP from ClinVar PMID:25741868
- TGM1: IAGP from ClinVar; IAGP from ClinVar PMID:10914678
- THADA: IAGP from ClinVar; IAGP from ClinVar PMID:25741868
- TLR7: IAGP from ClinVar PMID:25741868
- TMEM237: IAGP from ClinVar PMID:25741868
- TMEM67: IAGP from ClinVar; IAGP from ClinVar PMID:16199547
- TNC: IAGP from ClinVar; IEP PMID:16928692
- TNFAIP3 (TNF alpha induced protein 3): IAGP from ClinVar; IAGP from ClinVar PMID:25741868
- TNFRSF1A: IAGP from ClinVar PMID:25741868
- TNNI2: IAGP from ClinVar PMID:25741868
- TNXB (tenascin XB): IAGP from ClinVar; IAGP from ClinVar PMID:23620400; IAGP from ClinVar PMID:25741868
- TOP2B: IAGP from ClinVar PMID:28492532
- TP53: IAGP from ClinVar; IAGP from ClinVar PMID:10713666; IAGP from ClinVar PMID:12826609
- TP53BP2: IAGP from ClinVar; IAGP from ClinVar PMID:28492532
- TP63: IAGP from ClinVar; IAGP PMID:29193083
- TP73: IDA PMID:11139314 | susceptibility, IAGP PMID:32063627
- TRAPPC9: IAGP from ClinVar PMID:25741868
- TRIOBP: IAGP from ClinVar; IAGP from ClinVar PMID:25741868
- TRMU (tRNA mitochondrial 2-thiouridylase): IAGP from ClinVar PMID:25741868
- TRPC4: susceptibility, IAGP PMID:27617218
- TRPC7: susceptibility, IAGP PMID:27617218
- TRPV4: IAGP from ClinVar PMID:25741868
- TSC2: IAGP from ClinVar; IAGP from ClinVar PMID:25741868
- TSPAN7: IAGP from ClinVar; IAGP from ClinVar PMID:25741868
- TTN: IAGP from ClinVar; IAGP from ClinVar PMID:24033266
- TTR: disease progression, IEP PMID:20964562 | sexual dimorphism, IEP PMID:17683510
- TXN2: IAGP from ClinVar PMID:28492532
- TXNL4A: IAGP from ClinVar; IAGP from ClinVar PMID:25741868
- UBA1 (ubiquitin like modifier activating enzyme 1): IAGP from ClinVar PMID:25741868
- UBR4: IAGP from ClinVar; IAGP from ClinVar PMID:25741868
- UROS: IAGP from ClinVar; IAGP from ClinVar PMID:25741868
- USH1C: IAGP from ClinVar; IAGP from ClinVar PMID:25741868
- USP18: IAGP from ClinVar PMID:25741868
- UTP4: IAGP from ClinVar PMID:28492532
- VCL: IAGP from ClinVar; IAGP from ClinVar PMID:17576681
- VPS33A: IAGP from ClinVar; IAGP from ClinVar PMID:25741868
- VPS33B: IAGP from ClinVar PMID:25741868
- VPS45: IAGP from ClinVar; IAGP from ClinVar PMID:25741868
- VWF (von Willebrand factor): IAGP from ClinVar PMID:11057846; IAGP from ClinVar PMID:17190853
- WDR37: IAGP from ClinVar; IAGP from ClinVar PMID:25741868
- WFS1: IAGP from ClinVar PMID:12955714; IAGP from ClinVar PMID:17576681
- WNK4: IAGP from ClinVar; IAGP from ClinVar PMID:25741868
- WRN: IAGP from ClinVar; IAGP from ClinVar PMID:28492532
- WT1: IEP PMID:27821145
- XDH: IAGP from ClinVar; IAGP from ClinVar PMID:25741868
- XPC (XPC complex subunit, DNA damage recognition and repair factor): ISS from MouseDO | susceptibility, IAGP PMID:15700316
- XRCC1: onset, IAGP PMID:25584213 | severity, IAGP PMID:17952468 | susceptibility, IAGP PMID:16652158; IAGP PMID:17531525; IAGP PMID:19061777; 3 more
- XRN2: susceptibility, IAGP PMID:19915612
- ZC3H4: IAGP from ClinVar; IAGP from ClinVar PMID:25741868
- ZFHX3: IAGP from ClinVar PMID:25741868
- ZFYVE26 (zinc finger FYVE-type containing 26): IAGP from ClinVar; IAGP from ClinVar PMID:25741868
- ZFYVE27 (zinc finger FYVE-type containing 27): IAGP from ClinVar; IAGP from ClinVar PMID:16826525

Genes annotated directly: IAGP from ClinVar (5275):
CCDC39, SLC22A15, CEP290, ZNG1F, PDZD4, FN3KRP, SENP7, FOLH1, DNAJC21, ULK2, ESAM, CES4A, MDGA2, WDR70, MRPS18B, DCC, DENND4B, ITPR2, ZNF552, MOSPD3, USP14, TDRD5, RERE, TPTE2, METTL17,
AVPR2, EPRS1, KCNK9, KDELR1, SULF1, VPS16, NYAP2, IGSF9B, C11orf24, ULBP3, BPIFB2, SRBD1, CADPS2, SFTPD, GHITM, HDAC7, STX7, NPR1, SSBP4, AGBL1, DSCAM, SEMA6D, ZBTB24, RUNX2, DHX57,
PLEKHA4, CPEB4, KCNG4, DROSHA, DHX33, LENG8, ZG16B, AGPAT1, PPP1R7, TMEM178B, TEKT3, ABCB1, FBN3, STAB1, SMG5, DCAF15, NID2, HOXA1, METTL26, SVEP1, PRR5L, WASF1, ZBTB21, POLR2E, SYCE1,
TFR2, HPCAL4, PIANP, RAB40C, SEPSECS, CCDC25, SLC29A2, BMPER, RHCG, NCAPG, UTP20, ZMAT2, PFKFB3, WBP11, AMOT, TRIM22, CYREN, TINAGL1, ZNF391, KIF15, MPHOSPH10, ZCWPW2, VPS52, DMXL1, PTPN11,
HIF3A, BAIAP2, FRMD1, EIF3B, MCPH1, MYO9A, TGFB1, RETSAT, A2ML1, FBRS, CTBP1-DT, TMC6, EEIG1, EVC, ZNF678, MRPS18A, TRIO, RPS6KC1, DFFB, SYT12, DNAJC22, PDPK1, CNOT12, CYP4A11, TBC1D23,
MAN1A1, RFT1, CHDH, CNOT2, ARL6, HSD3B7, DGKH, ESR1, SEC14L5, ZNF335, KMT2A, NFIX, CEP250, P2RX1, NPM1, GPLD1, TEAD2, PIM1, GABRE, CCNDBP1, WRNIP1, ELOF1, KCNQ1, NUBP2, EYA4,
GRAMD1C, CCDC74A, ASAH1, WDR12, FBXL20, C5orf22, TLN1, AGR3, ING5, FAM234A, OTUD7B, ZNF688, HCN2, TNNI3, CD226, DPF2, HCK, SETD5, POR, EXOC3L4, SP1, EPHX2, CD300A, HTR3C, SMU1,
CDK5RAP1, SMARCC2, NSG2, C19orf44, ADAMTS1, SESTD1, MCAM, CACNB2, RARRES2, UBAP2L, PPP1CA, CRELD1, CAND2, PIGR, FHIP2B, TMC1, TRMO, NCAPG2, PROS1, ZNF468, GIT2, ISOC1, CNIH3, CDC16, ARAP3,
C4orf33, KITLG, CDS2, STK11, DGKB, RASGRP3, VPS4B, RHEB, ARHGAP15, PLD4, ACTR6, ATP10B, KLHL27, R3HCC1L, AKAP1, KIAA0319L, GSTCD, ERC2, SNRNP200, CNPPD1, BTN2A2, SMARCAL1, EVI5, DPY19L3, TRAPPC2L,
NEK5, PIEZO2, SLC4A5, PIH1D1, TACC3, TMEM260, GALK2, ATAD2, PPFIBP2, SYCE2, CCHCR1, MAPRE2, AKR1E2, MEX3D, CTSE, RPL7A, PELI2, GUCA1B, NRXN2, GAPVD1, CLCA2, MS4A7, MCM10, RRP1, HLA-DMB,
DENND1B, CNDP2, EED, DHRSX, OAS2, UBR1, RPL3L, MUTYH, ZFP42, USP9X, LAPTM4B, DAZAP1, FAM234B, ENPP2, ATP6AP2, PDK4, KDM1B, CD209, SEMA3C, EMC1, CLASP1, AMHR2, CYLD, AADAT, DDX11,
HEATR5A, ZMYM4, MAP4K3, OGA, CSAD, KCNK13, CCNK, PHF19, RFX8, EZR, WASHC4, PLS3, MARK2, CENPT, MIOS, ANKS1A, ELP6, HIRA, SNRNP70, ARID1B, PAN3, ADAM32, KLC3, ICAM3, SLC15A2,
SH3PXD2B, TNRC18, PLCH1, SLC5A9, ITGB6, ANAPC2, SLC38A1, CSTF1, FBN2, ANXA5, CCNO, HSP90AA1, ULK4, SLC12A2, EIF2B2, NLRX1, MFSD1, NIPAL3, TRIM24, ALPK2, MPHOSPH9, THOC2, HACD2, DYNLT5, SSB,
CABLES2, AP3D1, MAD1L1, KLF11, B3GALNT1, KCTD18, RGS11, SGPP1, NPC1L1, TNS4, MUC20, REC8, SCFD1, MIF4GD, MXRA7, FBXL17, PIP5K1C, ZBTB4, API5, ZPR1, BLTP3A, EFCAB13, UCHL3, ZNF493, BCAM,
TRIM36, ZNF2, MAPK11, DAAM2, NOL10, ITPRID2, DPYSL2, CPZ, ZRANB2, PCMTD1, HSDL2, GORASP2, AP3B1, GNGT1, FRZB, TTF1, CEP70, PRPS2, MYOF, LGR6, TTYH1, RBL1, ERG, MRPL10, DNM1L,
MAPK8IP1, ACBD5, CDKN2D, CFAP95, RNFT2, PKMYT1, PRPF6, DNAH14, RASA3, NAB2, PPL, KSR1, CORIN, COL7A1, GOLPH3, KIF21A, CYP2S1, ADH1C, SND1, VARS1, KCNN1, YJU2B, FRY, SLC8A3, GTPBP2,
KALRN, LIMD1, ANGPT4, ERN1, NFASC, MARF1, BMS1, CAPN7, PLA1A, TBC1D17, MAMLD1, SERPINF1, CHCHD2, HTRA4, CFB, CHTOP, PLCD1, RAD54L, MYO1C, NAGK, NR0B1, ZNF582, GDAP1, NLE1, PROSER1,
EYA2, NOD1, METTL9, ETFBKMT, FOXR1, DGKG, NUDCD3, PMEPA1, MCM4, ZGPAT, MORF4L1, MYO3B, ATP2A3, FBXW2, PIGN, RNF44, CCNH, ESRRB, UGDH, SPATA21, NUGGC, THEMIS2, KDM5C, PARP16, CNOT3,
HSDL1, PRMT5, GNPTAB, MTRES1, GBP7, AK7, PDE4DIP, NUDT14, ESPL1, FRYL, EXOSC5, GMFG, CIB2, XPO1, ANKRD33, PHF3, RIMS2, NUDCD1, DDX20, ALG9, SLC35F5, SMG1, GATAD2B, PLVAP, ZNF638,
PEA15, ARID2, RNF6, ALCAM, ASCC2, GRAMD2B, ZMYM1, SLC13A3, BPNT1, NEIL3, PDLIM2, ZNF568, SF1, RTTN, LRRC1, SEPTIN14, CCDC15, RTL4, TRANK1, LRFN5, NGEF, BRIP1, SEMA3G, CPD, ARMCX4,
SYT7, RUNX3, BCL2L12, SHOC1, CACNA2D4, ZNF212, METAP1D, EXOC5, RMDN3, FZD6, PRSS12, TMEM214, CARD14, SUPT3H, ADGRF1, MPP7, SLC27A4, GJB4, SLC7A10, SCN2A, TGM4, CUL9, POLR3D, TSLIG2, XPNPEP2,
SLC10A7, RNF125, PPP2R3B, KCNH1, ZDHHC15, FCGR3B, DOLPP1, ANKS1B, BTG2, RAB4A, NFE2, FBLN1, ZNF76, KGD4, KLHL5, PTPN4, WDR24, COX7A2, SCN2B, RNF150, FNBP1, SHPK, PLPPR2, CNTNAP4, GPAT4,
TRAIP, ZNF500, EPB41L3, D2HGDH, HSD17B8, EEF1B2, PRKX, GCNT2, DEK, COL21A1, AGK, EML3, TMTC4, RAB3IP, LAT2, GRIK2, PCTP, SUPT20H, ANO2, CABYR, WDR43, FBXO10, VDAC3, BUB3, PRKCI,
PKNOX1, SNHG32, ITGB1BP1, KATNBL1, ADAM8, RABGAP1, PTPRS, LINC00871, POTEG, DOCK9, KRIT1, CADPS, KCNN4, CLINT1, TNN, CHCHD7, HDAC4, PRODH, PYROXD2, FES, ZNF777, CNST, THSD7A, ATF6, ADAT2,
STRAP, FICD, SPART, PRTG, HLA-DQA1, POLR2A, HTT, TOX4, THSD1, FBXO42, WDR89, PTPN13, KLHL42, ACAP3, NOTCH2, TMEM106C, IFT140, LRRC36, SLC39A6, NSMAF, MCEMP1, PSMD1, VPS53, SLC6A9, CAB39,
VSIG2, TOMM40L, FMR1, TBC1D12, TBX22, UTP6, SLC9A4, CAPN9, SFPQ, MRPL4, ABHD2, B4GALNT4, DNAH3, EPHA6, FANCD2, SCP2, CCDC136, NRG1, MAP4K1, ARAF, SIDT2, TMED9, SELENOF, IQSEC1, RPL27,
PRKAR2A, CDH2, SCNN1B, ZNF534, SPPL2B, TMEM94, SEMA4B, DLX5, STAMBP, MCAT, IMPG1, SLBP, RNF114, THUMPD2, PLEKHG3, CORO1C, ATAD1, TRHDE, MLF2, ACBD6, PCYT1A, DHX36, ANKS6, TPRA1, KCTD17,
EIF4A3, WNK1, MSLN, FXR1, TAGLN2, HMGCLL1, AFF1, ARRB2, ANAPC13, IGFN1, BCL11A, CTNND2, ATRNL1, HARS1, GPBP1, ASL, INPP4A, SLU7, ADGRE3, TATDN3, NEK10, ZNF544, SF3A1, SNW1, CCDC85A,
TLE1, BARD1, POMT2, CEACAM6, TMPRSS2, POLA1, PRPF40B, ROBO3, DNAJB5, IFI44L, ZNF619, CD86, RUVBL1, USP36, NT5DC3, RAB5B, LGR5, SMNDC1, ZNF492, PGM1, P4HA3, MICOS13, RAB11FIP3, ENOX2, HSPA13,
OIP5, ABCA9, PTPRZ1, ARHGEF25, MCM7, GLDN, ENPP3, NT5C2, TAB2, CACNA1I, PPP1R8, GON4L, ARHGAP44, KPTN, MTMR3, XPNPEP1, CDH10, SLC8A2, DYM, TMEM98, BECN1, BCR, CASZ1, EML2, EIF4E3,
MCCC2, GCC2, MRGPRX2, ADCY3, VCF1, MIA2, RPS6KB1, CYFIP2, PLXDC2, UBAC2, STK35, GRIN3A, ESRP1, CCDC42, F8, KRT78, ATF7IP, WDR36, CPB1, BRMS1L, MFSD2A, MRPL9, KCNJ16, HINFP, VTCN1,
DNAJC13, MTO1, SNX29, ATL1, ST18, IFT56, HARS2, EIF2D, RAB11FIP1, GLI1, ILRUN, FAP, MMP17, TMEM63C, ALDH18A1, DYNLT4, HECA, TTLL4, NRP1, COA8, PTPRU, TCEAL4, WDR55, BCAR3, ACOT7,
TSTD2, CHTF18, RNF185, CZIB, SAR1B, ZKSCAN4, NUP42, PAM, IGHMBP2, DCK, BIRC2, SCNN1A, ATP7B, GPM6A, RAD17, CHMP1A, GGH, GPATCH3, TNFRSF18, NCOR2, CUEDC1, EPHX3, DND1, SLC12A3, ZNF880,
GRIN3B, TSHZ2, MRPS9, LINS1, SNX14, SEPTIN11, DNAJC11, PKN1, PIP5K1A, ZGRF1, INTS11, ANAPC1, SIPA1L2, NAV3, EFCC1, BDKRB2, CPPED1, CSTF3, TMC4, SMPDL3A, EYS, MRPL1, THAP2, FAM241A, HLA-DRB1,
ABR, C1orf115, DAO, RGS18, NUP107, TAP1, STXBP5L, FFAR4, UBXN4, DIPK1B, NBPF15, PTK2B, PRPF39, DDX42, RAP1GAP2, SBNO2, EHD2, SLC7A9, TPM3, UBE3D, MAP2K3, PPM1B, INPP5J, AMZ1, UFL1,
ENTPD4, STAT5B, DNAJC17, ABI3BP, UBE3C, FANCM, SLC25A24, GZMK, NID1, SPPL2A, VPS41, NAT9, NUP214, QPCT, MED27, KRT38, CCDC141, GUCA1C, POLQ, CXADR, STK11IP, IL10RA, ALX1, VAV2, ZBTB25,
WDR45B, ADARB2, FBXW11, WSB1, ZMYND15, LEMD3, COL11A1, SPDYE6, FLYWCH1, KATNAL2, METTL2B, MAP1S, TBC1D10A, AHCTF1, EPDR1, SYNDIG1, RGL4, CDH7, AASDH, METTL3, ST8SIA6, BMP6, TMEM216, FBL, TMEM132D,
ARHGAP18, AKAP11, BICD2, CRELD2, SERPINB7, PARVG, LLGL2, CDK9, CRTC1, NNT, TAS1R1, P2RX7, CHODL, NAA60, LARS1, PTGR1, TNFAIP2, PSMA7, RFX7, TOP6BL, EDEM3, ALMS1, RBM34, EFCAB6, MRPS30,
MSI2, EML1, STARD3, CDC123, FAM89A, PALM, EAPP, NOMO1, POGLUT2, COPA, FCHSD1, SGPL1, SV2A, ARHGAP28, PWWP2B, TCP11L1, NAT14, TARS2, SLC16A1, DPRX, ETV2, ADAMTS20, PDK2, DOCK2, ACAP1,
GK5, KIF9, CFAP251, RPL7L1, CLCN7, HOXA7, STARD7, FAM81B, RGS7BP, WAC, KRT39, IGDCC4, CDCA7L, TTK, KAT2A, NPFFR2, PCSK1N, LGALS9, AASDHPPT, CSNK1G1, SLC12A9, TMEM209, ADCY4, PRICKLE2, STXBP3,
MICALL2, MYO6, LINC00910, FANCG, ADAMTS5, GABPA, MED13, ATP6V0D1, WDR62, RASAL1, PKHD1L1, CPO, ZNF34, ZBED8, DLG2, EHHADH, ITPR3, QRSL1, RPL23A, SPAST, THSD4, INHBC, YWHAQ, TRIM52, ASGR1,
CCT6A, TNRC6A, TSPAN17, G2E3, INTU, GRXCR1, ADGRL4, AGPS, MUC4, SLC2A8, TEX261, THRAP3, MAX, PRKG2, GPR179, ANAPC4, SPIRE2, BTBD7, TMEM131L, UGT8, APOE, CTNNA1, HAO1, RGS3, SPINT2,
ABCC4, RAP1A, RAD21, HCN1, DYNC1I2, UTY, NLGN1, HECTD1, MACO1, BCL9L, MTDH, SDS, IGF1R, PTPN12, HTR7, PINX1, PRKCD, HERC2, REEP3, PIP4K2C, ADAMTSL1, SRRD, THBS1, PAPPA2, TADA2A,
CCNP, SCAF1, BABAM2, CYP51A1, MED25, GSK3B, SMAP2, GPN1, SEC24A, CHD8, WDR38, DYNLT1, DPH7, TMEM50A, PLS1, SLC9C1, SLC14A2, NOXRED1, ADI1, COPS3, RIPOR3, HYOU1, POLR2G, ST3GAL6, CTCF,
CERKL, DYRK2, ZNF714, KSR2, DENND2C, MERTK, PDXDC1, NFS1, EPAS1, ECPAS, DMPK, CYP4F11, DENND2A, TMEM254, ACAD10, PPP4R1, ANXA3, KDM4C, CLSTN2, OARD1, ATG2A, STK33, RUVBL2, ESYT1, KIF17,
SIPA1L3, MYSM1, EXOC7, CLDN15, TMPRSS11E, MRPS35, TTC21B, G3BP2, MRPS22, KIZ, CHAF1A, NBPF1, CBL, FAM204A, CNOT1, NBAS, CLIP4, HSP90B1, CARMIL1, RPS3, AFDN, PDHX, VDR, BOLL, MAST3,
VPS8, CEP170B, SMAD2, FTO, PAXIP1, BORCS5, SSBP2, PPP2CB, RALB, WDR3, FABP6, FAF2, RGS4, ZNF253, TOMM20, RFC1, SIGLEC6, ABCA8, SF3B1, PFAS, CLDN19, ST3GAL4, HNRNPUL1, AP1G1, FOS,
ZWILCH, EPS15L1, SRPK3, TLCD3B, DLG5, C12orf71, TCF25, CDC7, AP1B1, NCKAP5, FARP1, PROM1, CDH20, MRPL32, NDUFB8, NOL7, CNOT6, CRY2, IL5RA, MAPKBP1, PLXNB2, KIAA1217, STRADA, DCAF8, GRK2,
ITGB8, SDC4, RRP1B, VPS13A, SNX13, CPNE6, ALDH3B2, IRF5, RPS3A, TRPM4, ARHGAP39, EPB41L1, RAB11FIP4, GXYLT2, PRRC2C, NRBP1, MACROD1, ACO2, GNL1, NCKAP5L, PLSCR1, HDC, PRAG1, GPR161, KDM3A,
PPP3CC, CPVL, RPS6KA1, HMCN1, TXNRD2, SYMPK, VAMP4, CLK3, TMEM255B, NUF2, HIKESHI, HNRNPDL, DCUN1D4, COL24A1, CFAP74, HUS1, ATL2, PACSIN1, ITGA8, FIBP, BICDL1, TMEM68, RCBTB2, SLC25A37, CMYA5,
AMT, SLCO5A1, POSTN, CCZ1B, TPX2, TMBIM6, KDM2A, RIOK2, TLK1, DDX23, NSUN6, SGSM1, ARHGEF19, UBE2Z, ERAL1, SLC44A3, NOS3, TRIM37, USP12, KEAP1, ARHGAP22, GUCY1B1, MEIS1, GFPT1, RPL41,
YJU2, PCDH1, RPE65, CKAP5, RIN1, EVI5L, AK5, KRT6B, TDRD3, SH3PXD2A, NBR1, SPA17, GLS, AFTPH, ITGA1, CCNF, RGL2, NOAZFP, ELMO3, FLT3LG, ITGAE, KCNK17, ICAM5, TTL, SSR2,
PIK3R4, PDLIM5, SHTN1, SLC5A2, BICDL2, HELQ, PPRC1, DIP2B, GRB14, MRPL21, ROBO2, SLC71A2, SYNRG, WDR1, MYT1L, CSPG4, ANKRD23, CRHR2, FCSK, TCAF2, PSME2, TTC14, CCS, ITSN2, DZIP3,
MMP20, ZNF814, MS4A6A, RAB24, COL18A1, PRR19, TENM4, OGG1, SPAG17, CCDC6, MCOLN1, NELFCD, ZNF354A, SHROOM1, PBXIP1, SSH3, QTGAL, ZNF667-AS1, LY6S-AS1, VIRMA, C9orf78, NAGPA, ARAP1, E2F3, DOCK7,
USHBP1, CHN2, LYN, TONSL, KLHL3, SRGAP1, NAE1, WDR7, ABCF3, EHBP1, LRP6, AK8, LINC02324, CUL4A, GSDMD, ZFP36L1, MAP3K2, SRSF11, MSR1, METTL25B, RNF213, LARP1, PFKFB2, PTK7, LHFPL1,
SUPT16H, BAG6, CSF3, DOT1L, SNRNP27, MYEF2, GPRC5B, MAL, CNTNAP5, UNC13C, ZNF646, PELI1, C4BPB, CD36, VPS29, OAS3, INPP5B, L1CAM, PSMC6, BLVRB, PLOD1, TAF4B, ICOSLG, DUSP5, SOX13,
FLT4, TOE1, DAPK1, FAM110A, PPHLN1, SPTBN4, CALM2, NELL2, ABLIM3, KIFC2, CEP57L1, DNAH7, ANKRD52, SEC24B, FAM193A, ITM2C, GRSF1, PPP4R4, SORBS3, PNP, RIDA, DNAJC27, EIF3L, DRC3, DDB1,
PLPPR3, AKT3, FOXP1, UQCR11, EPHB4, KDR, RAP1GDS1, SRSF4, WFDC3, CNGA4, EIF3I, PSRC1, NXPE3, RNF123, NEIL2, RABGEF1, PAN2, AZI2, MGST3, IL16, SNX7, IQGAP2, LCN12, BAP1, COLEC12,
HNRNPA3, CDK5RAP2, NRDE2, NAA30, TP53AIP1, TMEM175, ELL3, ARHGAP1, NBEAL1, FGG, NSUN2, DRC1, INTS10, DSC2, CCNA2, SEC23B, SMPD2, CEP135, CFAP221, YAF2, SLC25A40, MEST, TM7SF2, TDRD10, GANC,
PPM1A, RBL2, SERPINB13, UXS1, KCNAB1, PIPOX, MAP3K19, POLR1B, PTPRH, CD46, DNASE1L3, STX12, LTBP4, ANKLE1, TTLL11, SLC6A14, ZNF251, DPP10, KAT5, QRFPR, SNAP47, SNHG1, OVCH2, PAPLN, RRP15,
FAM135A, EIF2B5, SHROOM2, CCDC172, COL1A2, SFXN3, ZC3H7A, ABRAXAS1, CHRM3, SHANK3, NPC1, PPP6R2, PDE3A, LVRN, IQGAP1, RC3H1, ABCC3, TSG101, TSPO2, LIN28B, ABHD11, FHIP1B, RAPGEF5, KNG1, ALKBH8,
SWT1, COL12A1, ACLY, TDP1, PADI6, GABBR1, SMC1B, TMEM39B, LRRC4B, TEK, IRAK2, DISP3, PAPOLG, CTNNBL1, ZNF507, ANK1, EXOSC8, PEX14, TSPAN2, IRAG2, KCTD3, SLC35F1, NDUFS4, RPS6KA3, CMAS,
PDE4A, NUDT21, COPZ1, CCDC66, INPP5K, KIF18A, WDR5, FTCD, NAPEPLD, LAMC3, TTLL10, HEY2, DNAH9, TMEM63A, ABCG1, CUL2, POM121, CCNL2, CNN2, PDE1B, RARS1, ZMYND19, IBTK, BPHL, SCAF8,
ZNF343, ARHGEF1, DMTN, PARP8, ZBTB7C, SNX31, NUDT16L1, PKP3, TAF4, GARNL3, C18orf54, EPHB2, TGFBR3, OXNAD1, CAPN15, GAB2, ALDOB, AP5Z1, DELE1, CHST7, FAM78A, ACER3, RPAIN, FOXO4, PARP1,
MLLT6, ARHGEF2, ZNF236, NLRP11, NCS1, BOD1L1, GBA3, SLC7A2, SNX19, CXCL1, MBD2, SCG2, MKNK2, SLC7A4, KIAA0825, PCID2, ZNF384, ARL6IP6, ADAMTS7, RSPH1, MAST2, PRKACB, PCNX1, FOSB, PARM1,
NUB1, USP28, POPDC2, FKBP9, POLR3GL, BANK1, TMCO1, MYO1H, SEC16A, BLTP2, HSPA4L, NAA25, CDC45, PSD3, CHD1, CRYBG1, LTK, PSMD7, SREBF1, NUP58, APLP1, MSRA, MARVELD3, PYM1, ACTR1B,
ANGEL1, SLC3A2, SIGLEC14, POLR3B, RPE, PLAC8, EREG, GRK5, COL28A1, OTOP3, RAI1, CDC42BPG, PPEF1, JAML, STRA8, BZW2, SLC36A4, KRT13, TBC1D4, NCOA2, AUH, TMED1, IL17RE, FAM13B, CDK14,
RPAP2, YWHAE, ADGRV1, E2F7, FADS2, PDGFRL, B4GALNT2, NAP1L1, ECT2, ACVR2B, ALDH1A2, RACK1, EPHA1, F5, TYSND1, DCLRE1C, EXTL1, TTC27, IFT172, SLC15A1, TENM1, FCN3, WDPCP, SLC37A1, GLDC,
PLPP4, RADIL, C5orf52, MCM3AP, GCNT1, ST6GALNAC1, HSF2BP, EIF4G3, MAN2A1, WDR44, MYBPH, NRP2, SOAT1, FOSL1, AVIL, CHST9, TRIM44, SETD6, AMBP, ABI3, OGFOD3, PTPN23, P2RX3, TELO2, BRSK1,
SLC6A12, SANBR, LRRC27, UBASH3B, SEZ6L2, NDUFB4, MGME1, CSMD2, ISCA1, SORCS3, LRBA, RBM23, GPD1L, FNDC3A, SMO, MUC13, PITPNA, FCRL5, ELP5, GNAI3, NIBAN1, UBE4A, PSG3, NMT1, SH3BGRL3,
SORBS1, CCDC175, IFT43, MIER1, STRN3, SCAMP3, PLEKHG6, EPSTI1, S1PR2, SUPT6H, IRX1, NABP1, TYRO3, SHC2, CD34, PGM5, BTAF1, LGI3, TPCN2, RNF10, SLC4A9, ZNF408, IRX3, MYO9B, IPO8,
CRYBG2, LMO7, VWC2L, NCBP2, TJP1, GRM7, MAGEC1, FAF1, COX15, PCDH11X, NCOA1, RPS6KA2, MYO15B, ALOXE3, ST14, C1orf50, C14orf132, WFDC11, UQCRQ, PCGF2, NADK, TTC12, SKIC3, IYD, RACGAP1,
LSM2, PRDX3, SLC19A3, CMC2, LYPD3, AKR1B10, PRKDC, LSM5, TEX11, PGAP6, TAF1C, TG, B4GALT7, DOCK11, ZNF599, RREB1, EGFLAM, HOXD8, LMCD1, ALDH7A1, R3HDM4, SLC36A1, PLA2G4A, GATB, IHO1,
CLIC2, ARHGEF11, SRSF3, TNFSF8, TACC2, GLCCI1, ARF5, ZNF311, RSPO2, VAMP8, SAMHD1, KIF11, ACKR1, DLGAP3, MGAT5, ARHGEF18, C1orf116, DLG3, HNRNPM, GEMIN5, EXOSC7, KIF1B, UNG, BLTP1, NSUN4,
DDX31, RGS12, SFXN2, DHX9, ELAPOR2, GIGYF2, PHF14, RRM2B, ING1, DAB2, LTN1, ZNF326, PLEKHG4B, ARHGAP33, DNAJB14, LTO1, OR13A1, CENPM, GRB7, C17orf75, SCARA5, RPS16, PPWD1, CDCA4, ASPHD2,
SERPINB5, NTN4, NDUFB5, BTNL8, KANSL3, NRXN1, ZNF736, ABCA7, BUB1, TASP1, AQP5, ESRRA, PGLYRP4, BRF1, CNTN4, LTAP1, NAP1L4, ENTREP1, ZNF572, NRCAM, MYOM2, CLIP1, GTPBP4, NDUFV2, FLACC1,
THOC5, MYDGF, FBXL5, RHOBTB2, RSRC2, CCDC146, RASSF2, ZDHHC19, SEL1L3, GLG1, LINC02907, SLC15A4, CYTH4, ACTR3B, ATG2B, ATP1A2, RNF220, MAP2, WWP2, WDR90, CAMKK1, PBX3, TUBGCP2, IQCE, IGSF8,
SKIC2, VWA7, SFT2D2, SRRT, PIKFYVE, CDK18, HCLS1, GNAI1, TMC8, ALG3, SIGLEC1, NET1, ARPC1A, CACNG6, TXNDC11, URI1, MYCBP2, TIPARP, XRCC6, MIPOL1, BMP8A, PSMC5, NUCB1, MTMR11, MSL3,
CBX5, MTHFD1L, PAK3, LAS1L, WDR59, DHRS7, TRIP6, FBXO7, YWHAH, RSL1D1, NCAM1, AURKB, ZC3H7B, TMPRSS7, ITFG2, SPHK2, CNOT10, FLCN, RIPK4, SCO1, DHX35, NPTXR, TMEM245, DDR1, SLIT1,
ALS2, TSPYL2, CYP2B6, ERICH6, RFC4, CA14, SLC1A7, NCOA4, ILF3, CCND2, MAGEA11, DECR2, PCM1, ZFP64, HSPA8, TRPC4AP, PEAR1, CACNA1G, CDH11, CYTH3, PSTK, PARD3B, DAGLB, ZNF254, DDRGK1,
GRAMD1A, SHD, CASTOR1, COX6B1, PTBP1, ZCCHC10, CLN3, SLIT2, ULK1, PLEKHG1, HAUS7, ADA, PHF21A, RBM11, CUL3, SACK1E, ZRANB3, TMX3, GXYLT1, DCTN6, LRIG2, PIEZO1, DNA2, TARDBP, NCAPD2,
PPP2R1A, PDE8B, TMPRSS5, POLR1E, LEF1, SON, LAMTOR4, GBF1, BACE2, VAT1L, MAPK14, DNAJC10, C20orf144, RGS9, MAPK15, UBE2D3, CAT, ZNF521, WRAP53, RRBP1, TUBGCP3, MINDY3, DIS3L, SNX5, CGNL1,
BCO1, MTOR, PTPRE, JAM2, UEVLD, GSTA2, SP100, ZFHX4, RDH8, CNN1, GLRX, MYT1, CACNA1E, C9orf72, TUBA4A, DOCK4, ENO1, SEMA5B, MRPS5, SYTL2, SELENOO, CNNM3, GRHL1, ADAM22, PANX1,
ZAP70, LDLR, TRIML1, GRN, ZNF496, TRIT1, RHBDL1, KIF13A, CACNA1B, INO80C, RNPS1, RHOBTB3, DNAJA1, DENND4C, SULT6B1, GLB1, TMEM63B, STX2, ACCS, ZNF337, SLC25A51, ZNF365, ATP6AP1, PRKAG2, LRRFIP2,
GPSM1, LZTS1, ECT2L, CLMN, TRAM1, ZNF541, TUB, DPP6, COL5A1, USP6NL, PSMD13, SPTY2D1, ELOVL5, PIGA, PHAF1, MAN2B1, MED4, WIPF1, OXTR, TRIM46, RAB3GAP2, PHKB, RAB3GAP1, DEPTOR, AKAP6,
CDK5, ECE1, MATN4, KLHDC4, MRE11, ABHD12, ZNF418, CYB561D1, INCENP, C8orf33, DRC9, CDK10, CDH13, CAPN6, PDGFRA, ZNF287, C3orf52, TGS1, TNFRSF13C, INTS1, SEC14L6, ACTR1A, ZMYND12, CLASP2, ATXN2,
CDCA2, SPON1, PDGFA, BTF3, TRERF1, NLRP3, SC5D, ZNF195, NEK11, METTL22, PRPF38B, IFI16, ATP6V1B2, HPGD, ST3GAL2, PSEN2, RAB35, RUBCNL, BBS4, PCGF1, CACNB1, PRTN3, TUSC3, ARPC5L, CPEB1
